Senior-Loken syndrome
Homo sapiens, Orphanet rare diseases and associated genes

A rare autosomal recessive oculo-renal ciliopathy characterized by the association of nephronophthisis (NPHP), a chronic kidney disease, with retinal dystrophy.

Identifier: ORPHA:3156
Parent terms: is a Genetic cystic renal disease; is a Rare disorder with progressive generalized retinal disorder as a major feature; is a Renal ciliopathy; is a Retinal ciliopathy due to mutation in nephronophthisis gene; is a Rare disorder potentially indicated for kidney transplant

Associated genes (10):
- CEP164 (centrosomal protein 164): disease-causing germline mutation(s), PMID:22863007
- CEP290 (centrosomal protein 290): disease-causing germline mutation(s), PMID:22819833
- IFT54 (intraflagellar transport 54): disease-causing germline mutation(s) (loss of function), PMID:26487268
- INVS (inversin): disease-causing germline mutation(s), PMID:16522655 PMID:22819833
- IQCB1 (IQ motif containing B1): disease-causing germline mutation(s), PMID:22819833
- NPHP1 (nephrocystin 1): disease-causing germline mutation(s), PMID:22819833
- NPHP3 (nephrocystin 3): disease-causing germline mutation(s), PMID:22819833
- NPHP4 (nephrocystin 4): disease-causing germline mutation(s), PMID:22819833
- SDCCAG8 (SHH signaling and ciliogenesis regulator SDCCAG8): disease-causing germline mutation(s), PMID:22819833
- WDR19 (WD repeat domain 19): disease-causing germline mutation(s), PMID:23683095
